Platelet-activating factor acetylhydrolase (PLA2G7)
Therapeutic Target Database, clinical trial target

Gene: PLA2G7
Synonyms: gVIIA-PLA2; PAFAH; PAF acetylhydrolase; PAF 2-acylhydrolase; Lipoprotein-associated phospholipase A2; LDL-associated phospholipase A2; LDL-PLA(2); Group-VIIA phospholipase A2; 2-acetyl-1-alkylglycerophosphocholine esterase; 1-alkyl-2-acetylglycerophosphocholine esterase
Class: Carboxylic ester hydrolase
EC number: EC 3.1.1.47
Function: Has a specificity for substrates with a short residue at the sn-2 position. It is inactive against long-chain phospholipids. Modulates the action of platelet-activating factor (PAF) by hydrolyzing the sn-2 ester bond to yield the biologically inactive lyso-PAF.

Drugs by highest clinical status
Phase 1: GSK2647544 (modulator); Rilapladib (inhibitor)
Patented: Bicyclic pyrimidine derivative 2 (inhibitor); Indolizine derivative 1 (inhibitor)
Discontinued in Phase 3: RPAF-AH (modulator)
Discontinued in Phase 1: GSK568859 (modulator); Goxalapladib (modulator)
Investigative: Benzaldehyde O-benzoyloxime (inhibitor); (E)-(thiophen-2-ylmethylidene)amino benzoate (inhibitor); 3,4-difluorobenzaldehyde O-benzoyloxime (inhibitor); SB-381320 (inhibitor); 4-fluorobenzaldehyde O-benzoyloxime (inhibitor); (1r)-1,2,2-trimethylpropyl (r)-methylphosphinate (inhibitor)
